GO term: fructose-2,6-bisphosphate 2-phosphatase activity
Species: Xenopus tropicalis
Database: Gene Ontology annotations
Description: Catalysis of the reaction: D-fructose 2,6-bisphosphate + H2O = D-fructose-6-phosphate + phosphate.
Identifier: GO:0004331
Parent terms: is a sugar-phosphatase activity
Aspect: molecular function
Evidence codes: IBA biological aspect of ancestor; IEA electronic annotation; ISS sequence or structural similarity

Genes annotated directly (5):
- pfkfb1 (6-phosphofructo-2-kinase/fructose-2,6-biphosphatase 1): enables, IBA
- pfkfb4 (6-phosphofructo-2-kinase/fructose-2,6-biphosphatase 4): enables, IBA
- pfkfb2 (6-phosphofructo-2-kinase/fructose-2,6-biphosphatase 2): enables, IEA; IBA
- pfkfb3 (6-phosphofructo-2-kinase/fructose-2,6-biphosphatase 3): enables, IBA
- tigar (TP53 induced glycolysis regulatory phosphatase): enables, IEA; ISS; IBA
